# endothelial cell migration

Organism: Rattus norvegicus
Source: Gene Ontology annotations
Aspect: biological process
Evidence codes: IBA biological aspect of ancestor; IEA electronic annotation; IMP mutant phenotype; ISO sequence orthology; ISS sequence or structural similarity

The orderly movement of an endothelial cell into the extracellular matrix to form an endothelium.

Genes annotated directly (11):
- S100a8 (S100 calcium binding protein A8): involved in, IBA
- Ptp4a3 (protein tyrosine phosphatase 4A3): acts upstream of or within, ISO | involved in, IBA; IEA
- S100a9 (S100 calcium binding protein A9): involved in, IBA
- Zeb2 (zinc finger E-box binding homeobox 2): involved in, IMP PMID:31881206
- Fstl1 (follistatin-like 1): involved in, ISS; ISO
- Itgb2 (integrin subunit beta 2): involved in, IMP PMID:16825578
- Dpp4 (dipeptidylpeptidase 4): involved in, ISS; ISO
- Plekhg5 (pleckstrin homology and RhoGEF domain containing G5): acts upstream of or within, ISO | involved in, IBA
- Pxn (paxillin): involved in, IBA; ISO
- Loxl2 (lysyl oxidase-like 2): involved in, ISS; ISO
- Cyp1b1 (cytochrome P450, family 1, subfamily b, polypeptide 1): acts upstream of or within, ISO | involved in, ISS; ISO

Genes annotated directly: involved in, ISO (9):
- Calca (calcitonin-related polypeptide alpha)
- Cdh13 (cadherin 13)
- Edn2 (endothelin 2)
- Fn1 (fibronectin 1)
- Grem1 (gremlin 1, DAN family BMP antagonist)
- Nos3 (nitric oxide synthase 3)
- Paxip1 (PAX interacting protein 1)
- Prkx (protein kinase cAMP-dependent X-linked catalytic subunit)
- Prss3 (serine protease 3)

Genes annotated directly: acts upstream of or within, ISO (15):
- Abcg2 (ATP binding cassette subfamily G member 2)
- Capsl (calcyphosine-like)
- Fam222a (family with sequence similarity 222, member A)
- Gipc1 (GIPC PDZ domain containing family, member 1)
- Hspa12b (heat shock protein family A (Hsp70) member 12B)
- Pecam1 (platelet and endothelial cell adhesion molecule 1)
- Pten (phosphatase and tensin homolog)
- Ptk2 (protein tyrosine kinase 2)
- Rgs19 (regulator of G-protein signaling 19)
- Rhoa (ras homolog family member A)
- Stard13 (StAR-related lipid transfer domain containing 13)
- Tgfbr1 (transforming growth factor, beta receptor 1)
- Tie1 (tyrosine kinase with immunoglobulin-like and EGF-like domains 1)
- Vegfa (vascular endothelial growth factor A)
- Vstm4 (V-set and transmembrane domain containing 4)

Genes annotated directly: involved in, IEA; ISO (5):
Plxnd1, Abl1, Adgra2, Nrp1, Fap

Shown not to apply (2):
- Stat1 (signal transducer and activator of transcription 1): involved in, ISO
- Stat4 (signal transducer and activator of transcription 4): involved in, ISO

Further genes annotated to more specific terms (39):
- Ehd4 (EH-domain containing 4)
- Sox18 (SRY-box transcription factor 18)
- Ccn3 (cellular communication network factor 3)
- Rab13 (RAB13, member RAS oncogene family)
- Hmgb1 (high mobility group box 1)
- Efnb2 (ephrin B2)
- Srf (serum response factor)
- Mmrn2 (multimerin 2)
- Itgb1 (integrin subunit beta 1)
- Mia3 (MIA SH3 domain ER export factor 3)
- Robo1 (roundabout guidance receptor 1)
- Apoa1 (apolipoprotein A1)
- Gpld1 (glycosylphosphatidylinositol specific phospholipase D1)
- Micall1 (MICAL-like 1)
- Ctnnd1 (catenin delta 1)
- Cripto (cripto, EGF-CFC family member)
- Lemd3 (LEM domain containing 3)
- Gpx1 (glutathione peroxidase 1)
- Cdh5 (cadherin 5)
- Amot (angiomotin)
- Egr3 (early growth response 3)
- Ptk2b (protein tyrosine kinase 2 beta)
- Scarb1 (scavenger receptor class B, member 1)
- Cxcl13 (C-X-C motif chemokine ligand 13)
- Slit2 (slit guidance ligand 2)
- Nr4a1 (nuclear receptor subfamily 4, group A, member 1)
- Emp2 (epithelial membrane protein 2)
- Adtrp (androgen-dependent TFPI-regulating protein)
- Lgals8 (galectin 8)
- Akt1 (AKT serine/threonine kinase 1)
- Coro1b (coronin 1B)
- Ephb4 (EPH receptor B4)
- Pik3r3 (phosphoinositide-3-kinase regulatory subunit 3)
- Gab1 (GRB2-associated binding protein 1)
- Fgf2 (fibroblast growth factor 2)
- Myh9 (myosin, heavy chain 9)
- Vhl (von Hippel-Lindau tumor suppressor)
- Pacsin2 (protein kinase C and casein kinase substrate in neurons 2)
- Clec14a (C-type lectin domain containing 14A)

Identifier: GO:0043542
Parent terms: is a cell migration
Child terms with annotated genes: endothelial cell chemotaxis (11); blood vessel endothelial cell migration (35); lymphatic endothelial cell migration (1)
